microRNA set: interleukin-6-mediated signaling pathway (GO:0070102)
Species: Mus musculus
Database: miEAA, GO Annotations indirect mature

microRNAs (71):
- mmu-let-7b-5p
- mmu-let-7i-5p
- mmu-miR-101a-3p
- mmu-miR-101b-3p
- mmu-miR-106a-5p
- mmu-miR-106b-5p
- mmu-miR-1187
- mmu-miR-1198-5p
- mmu-miR-1199-5p
- mmu-miR-122-5p
- mmu-miR-124-3p
- mmu-miR-125a-5p
- mmu-miR-125b-5p
- mmu-miR-126a-3p
- mmu-miR-126a-5p
- mmu-miR-130a-3p
- mmu-miR-142a-3p
- mmu-miR-144-3p
- mmu-miR-146a-5p
- mmu-miR-146b-5p
- mmu-miR-149-5p
- mmu-miR-155-5p
- mmu-miR-15a-5p
- mmu-miR-17-5p
- mmu-miR-181a-5p
- mmu-miR-181b-5p
- mmu-miR-1896
- mmu-miR-1934-5p
- mmu-miR-20a-5p
- mmu-miR-223-3p
- mmu-miR-23a-3p
- mmu-miR-23b-3p
- mmu-miR-24-3p
- mmu-miR-26a-5p
- mmu-miR-27b-3p
- mmu-miR-297a-5p
- mmu-miR-297b-5p
- mmu-miR-297c-5p
- mmu-miR-301b-3p
- mmu-miR-324-3p
- mmu-miR-329-3p
- mmu-miR-34b-5p
- mmu-miR-362-3p
- mmu-miR-375-3p
- mmu-miR-376b-3p
- mmu-miR-410-5p
- mmu-miR-425-5p
- mmu-miR-466a-5p
- mmu-miR-466d-5p
- mmu-miR-466e-5p
- mmu-miR-466h-5p
- mmu-miR-466i-3p
- mmu-miR-466i-5p
- mmu-miR-466j
- mmu-miR-466k
- mmu-miR-466l-5p
- mmu-miR-466m-3p
- mmu-miR-466m-5p
- mmu-miR-466n-5p
- mmu-miR-466o-3p
- mmu-miR-466p-5p
- mmu-miR-5101
- mmu-miR-511-3p
- mmu-miR-511-5p
- mmu-miR-669m-5p
- mmu-miR-690
- mmu-miR-871-5p
- mmu-miR-883a-3p
- mmu-miR-883b-3p
- mmu-miR-93-5p
- mmu-miR-98-5p
